Relations of Homo sapiens OLFM3 in curated interaction databases, through Pathway Commons

OLFM3 interacts with ADAMTSL4 (IntAct/BioGRID) [PMID 25416956]; AGRN (IntAct/BioGRID) [PMID 28514442]; APP (BioGRID) [PMID 21832049]; CAVIN1 (IntAct/BioGRID) [PMID 30021884]; DYNLT1 (IntAct/BioGRID) [PMID 32296183]; EHD4 (IntAct/BioGRID) [PMID 28514442]; GLRX3 (IntAct/BioGRID) [PMID 25416956]; LRP1B (IntAct/BioGRID) [PMID 28514442, 33961781]; MEOX2 (BioGRID) [PMID 32296183]; MYOC (BioGRID) [PMID 12019210]; OLFM2 (IntAct/BioGRID) [PMID 28514442, 33961781]; PIK3R3 (BioGRID) [PMID 33961781]; RNF20 (IntAct/BioGRID) [PMID 28514442, 33961781]; SNTA1 (BioGRID) [PMID 15123239]; STUB1 (IntAct/BioGRID) [PMID 25416956, 31515488, 32296183]; TCF4 (IntAct/BioGRID) [PMID 32296183]; VCL (BIND) [PMID 15163412].